# nuclear progesterone receptor binding (GO:0033142)

Organism: Mus musculus
Source: miEAA, GO Annotations indirect mature

microRNAs (8):
- mmu-miR-9-5p
- mmu-miR-124-3p
- mmu-miR-3065-5p
- mmu-miR-1199-5p
- mmu-miR-34b-5p
- mmu-miR-129-5p
- mmu-miR-297a-5p
- mmu-miR-15a-5p
